microRNA set: BZW2
Species: Homo sapiens
Database: miEAA, miRTarBase mature

microRNAs (2):
hsa-let-7b-5p, hsa-miR-191-5p
